# streptococcal meningitis

Organism: Rattus norvegicus
Source: Alliance of Genome Resources disease annotations
Evidence codes: IEP expression pattern

A bacterial meningitis that has material basis in streptococcal bacteria.

Associated genes (1):
- Mir146a (microRNA 146a): marker, IEP PMID:26155141

Identifier: DOID:11574
Parent terms: is a bacterial meningitis
